Relations of Homo sapiens PGAP3 in curated interaction databases, through Pathway Commons

PGAP3 interacts with ANKRD13A (BioGRID) [PMID 33961781]; CREB3 (IntAct) [PMID 31515488]; GTF3C3 (IntAct) [PMID 32814053]; RNF123 (BioGRID) [PMID 29676528]; SCAMP3 (BioGRID) [PMID 33961781]; SOX2 (BioGRID) [PMID 34732716]; SPG7 (BioGRID) [PMID 33961781]; TBRG4 (IntAct/BioGRID) [PMID 26186194, 28514442, 33961781]; TOP3B (BioGRID) [PMID 35748872]; VKORC1L1 (BioGRID) [PMID 26186194, 33961781].